clathrin coat of trans-Golgi network vesicle
Homo sapiens, Harmonizome dataset GO Cellular Component Annotations 2023

A clathrin coat found on a vesicle of the trans-Golgi network. (Gene Ontology, GO_0030130)

Link: http://amigo.geneontology.org/amigo/term/GO:0030130
Set type: cellular component
Association: gene-cellular component associations from curated gene annotations
Measurement: association by literature curation

Genes (14):
- AP2A1 (adaptor related protein complex 2 subunit alpha 1)
- SYNRG (synergin gamma)
- NCALD (neurocalcin delta)
- AFTPH (aftiphilin)
- AP1M2 (adaptor related protein complex 1 subunit mu 2)
- AP1S3 (adaptor related protein complex 1 subunit sigma 3)
- AP1B1 (adaptor related protein complex 1 subunit beta 1)
- AP1G1 (adaptor related protein complex 1 subunit gamma 1)
- CLBA1 (clathrin binding box of aftiphilin containing 1)
- AP1G2 (adaptor related protein complex 1 subunit gamma 2)
- AP1M1 (adaptor related protein complex 1 subunit mu 1)
- AP1S1 (adaptor related protein complex 1 subunit sigma 1)
- SLC18A3 (solute carrier family 18 member A3)
- AP1S2 (adaptor related protein complex 1 subunit sigma 2)
